Organism: Homo sapiens
Source: MSigDB C2, Enrichment Map gene sets

Genes (18):
- EIF3A (eukaryotic translation initiation factor 3 subunit A)
- EIF4A1 (eukaryotic translation initiation factor 4A1)
- EIF4A2 (eukaryotic translation initiation factor 4A2)
- EIF4E (eukaryotic translation initiation factor 4E)
- EIF4EBP1 (eukaryotic translation initiation factor 4E binding protein 1)
- EIF4G1 (eukaryotic translation initiation factor 4 gamma 1)
- EIF4G2 (eukaryotic translation initiation factor 4 gamma 2)
- MTOR (mechanistic target of rapamycin kinase)
- PDK2 (pyruvate dehydrogenase kinase 2)
- PDPK1 (3-phosphoinositide dependent protein kinase 1)
- PIK3CA (phosphatidylinositol-4,5-bisphosphate 3-kinase catalytic subunit alpha)
- PIK3R1 (phosphoinositide-3-kinase regulatory subunit 1)
- PPP2CA (protein phosphatase 2 catalytic subunit alpha)
- PTEN (phosphatase and tensin homolog)
- RHEB (Ras homolog, mTORC1 binding)
- RPS6KB1 (ribosomal protein S6 kinase B1)
- TSC1 (TSC complex subunit 1)
- TSC2 (TSC complex subunit 2)

Pathway: BIOCARTA_MTOR_PATHWAY
